microRNA set: nuclease activity
Species: Homo sapiens
Database: miEAA, miRPathDB GO Molecular function mature

microRNAs (5):
hsa-miR-193b-3p, hsa-miR-4682, hsa-miR-374c-3p, hsa-miR-31-3p, hsa-miR-192-5p
